# protein folding (GO:0006457)

Organism: Danio rerio
Source: FishEnrichr library GO Biological Process GeneRIF Predicted zscore
Set type: genes predicted for the term from their co-expression with genes already linked to it

Genes (73):
ahi1 aldh1a2 aldh1a3 aspm atoh1a atp1a2a atp2a1 atp2b1a cav3 cdkl1 cdkn1ca cenpw cep72 cfap53 chrnd cyp3a65 daw1 dmrt1 dpy30 drc4 dtnba eif1axb fabp1b.1 fabp2 fgf10a
fgf10b fgf4 foxj1a fscn2b gamt gar1 gfi1aa kcng4b kif17 kremen1 ldb3a lmo7b mybpc2b mylpfa myo6b naca ngs nme2b.2 nusap1 pax2a pcsk5a pdlim7 pgr piwil2 pllp
rapsn rbm24a rpl22 rpl36 rps19 rtn4a rtn4b ruvbl2 s100s selenoh sfrp1a six1b slc17a8 slc2a10 stac3 stm sycp1 tmod4 tnnt3a uqcrb ush1c vdac2 vgll2a
